Organism: Homo sapiens
Source: Harmonizome dataset GeneRIF Biological Term Annotations
Set type: biological term
Association: gene-biological term associations from literature-supported statements describing functions of genes
Measurement: association by literature curation

Genes (12):
CRACR2A F2R IL13 MAPK11 ORAI1 PNPLA8 PRKAA1 RHOA SARAF STIM1 TNF TRPC1

Gene list: soce
